# Nucleic acid conformation isomerases (NCISO)

Organism: Drosophila melanogaster
Source: FlyBase gene groups

Dna topoisomerases (TOP) (5):
Top3alpha, Top1, mei-W68, Top2, Top3beta

Annealing helicases (AHEL) (3):
- Blm (Bloom syndrome helicase)
- Marcal1 (Marcal1)
- RecQ4 (RecQ4 helicase)

Helicases (HEL) (83):
pit, CG7878, SoYb, Upf1, CG11403, Dbp80, tst, rept, Xpd, RecQ5, pea, Dna2, CG7483, Mtr4, CG32344, CG6204, CG9143, BoYb, spn-E, Brr2, Irbp, Dbp73D, mtDNA-helicase, rec, rin,
CG1582, Mcm7, kz, Hel25E, mle, Setx, Pif1, Mcm3, armi, mahe, me31B, Rhau, CG6701, Helz, Dbp45A, RecQ4, mus301, Prp16, ais, CG14443, Rs1, CG10333, Mcm5, Ddx1, CG9630,
CG8915, l(2)37Cb, Fancm, bel, CG6418, eIF4A, pont, Dbp21E2, ath, CG31368, CG32533, CG10077, Mcm6, CG3225, Dhx15, obe, CG5800, Mcm2, abs, Ddx56, CG8611, hay, Prp5, Blm, dpa,
Rtel1, Rm62, PolQ, Suv3, Gem3, vas, pths, Mov10

Identifier: FBgg0001782
Parent terms: subgroup of Macromolecular conformation isomerases (MCISO)
Child terms with annotated genes: Dna topoisomerases (TOP) (5); Annealing helicases (AHEL) (3); Helicases (HEL) (83)
